Organism: Candida parapsilosis CDC317
Source: Gene Ontology annotations
Aspect: molecular function
Evidence codes: IEA electronic annotation

Genes annotated directly (1):
- PHHB: enables, IEA

GO term: 4-alpha-hydroxytetrahydrobiopterin dehydratase activity
Catalysis of the reaction: (6R)-6-(L-erythro-1,2-dihydroxypropyl)-5,6,7,8-tetrahydro-4a-hydroxypterin = (6R)-6-(L-erythro-1,2-dihydroxypropyl)-7,8-dihydro-6H-pterin + H2O.
Identifier: GO:0008124
Synonyms: 4a-hydroxytetrahydrobiopterin dehydratase activity; pterin-4-alpha-carbinolamine dehydratase activity; pterin-4a-carbinolamine dehydratase activity
Parent terms: is a hydro-lyase activity
